# HOXA9 (homeobox A9)

Organism: Homo sapiens
Source: ChEA3 tissue library, colon
Content: genes co-expressed with the factor in samples of this tissue

Co-expressed genes (300):
FBXO21, C2orf69, WRNIP1, HSDL1, ZDHHC4, ID2, SMARCD2, PRPS2, OIP5, SLC35E4, SLC35F2, DCLRE1B, GOT2, HSPA14, AZIN1, MELK, ANGEL1, SHPK, PDCD2L, IFT56, TCEA1, GOLGA2P10, PARS2, NLE1, GGH,
PSMG2, CCDC34, GSTP1, PCBD1, DLD, LSM4, PCMT1, CDC123, NOAZFP, AREL1, ZNF596, CSTF1, RPL35, ASF1B, PSRC1, LRRC47, CNFN, WDR20, MRS2, C15orf61, ELP3, EXD2, EIF3M, MED30, EFNA3,
PSMB5, MRPL16, LSM2, IMP3, ABRAXAS2, HOXA11, EFNA4, LSG1, TSLIG2, DNAJC9, MRPL32, AHSA1, AMMECR1L, CTDSPL2, IER3IP1, DYNLT2B, RAD54B, MRPL4, TEFM, UXS1, FANCA, PSMA2, KIF22, SFN, HSPE1,
BCL2L2-PABPN1, MIPEP, DPCD, TAF9, RUVBL1, TMA16, ASMTL, MAIP1, CRNKL1, SLC39A9, MRPL37, SNAPC5, EXOSC10, PACC1, DPP3, NR1D2, TAF1B, PET117, URB2, RPP25, CCAR2, ING2, EARS2, ANKRD39, PRMT7,
THAP7, ENHO, C19orf81, DGCR6, PRKRA, AC007325.4, CD320, MED31, MDP1, GPSM1, CAMK2N2, WDR48, SNRPF, HGH1, AAMP, CD164L2, PIK3R4, HEATR3, MMP11, POLD2, DCXR, TMEM25, PRDM12, LEMD3, DCTPP1,
RPF1, HSD17B1, PRRT3, TVP23C-CDRT4, CNIH1, SPR, YTHDF2, NCBP2AS2, NDUFC1, CASTOR2, CWC15, MCAT, MELTF, SLC45A1, NUP54, RGS9BP, METTL25, CLPB, PSMD14, STMN1, FANCC, RP11-80H18.3, RWDD3, ATP6V1F, AP1M2,
TBL2, MRPS18C, WDR43, CBX8, MRPS6, SPSB1, RAB19, RCE1, C1QBP, COQ3, CCNB3, ZNF511, KIAA1586, PEMT, TRMU, IMPDH2, AKAP3, TZMP1, RPL26L1, ALKBH3, DENR, XRCC3, EPOP, SLC39A6, PRR34,
LIN54, UNC5A, THAP3, MSX2, SUCLA2, RP11-111K18.1, POLR2L, OTUD6B, BLOC1S2, ELAC2, TMEM52, UNC119, AGK, MESD, ERCC3, PWP1, ZBTB49, BOLA2B, RPS15, RAB40B, RNF139, GLRX3, CHMP2B, POLR2G, EGFR,
C6orf52, IL9R, MED10, RAE1, GARS1, EIF4EBP1, PDCL, MED1, CDCA4, DHRSX, TIMM10B, HSPBP1, RP11-43F13.1, TPM3P1, FDXR, TMED4, ARID3C, RFC2, DNAAF2, CATSPERQ, RP5-862P8.3, GAPDHP2, JAG2, EAF1, ERCC1,
BSCL2, TMEM126A, CRCP, TMEM102, RBM42, ARV1, SUMO2, ATP6V0E2, PFN2, ARL6, SNRNP40, KRT14, NXT2, CDC23, IGHMBP2, GAPDHP40, HSD17B10, RFWD3, PRIMPOL, PMS2, BUD31, PMS2P7, KRT84, U2AF1, ATP5PO,
MED4, TMEM11, IMMT, FSTL4, XYLB, CPOX, RPL36, ZXDA, ULBP3, THOC3, ANXA8, SLIRP, C1QL4, URI1, SAPCD2, SMNDC1, OCEL1, HMGN3, LIN9, DHRS7B, PLOD3, CYTH3, GLB1L2, HOXA7, SENP8,
VPS37D, SHLD3, ACBD3, TRAIP, ZSWIM4, FBXW11, NUDT8, CIAPIN1, NEIL2, SAC3D1, TTK, RP11-599B13.6, RP11-1021N1.1, TMEM186, PGAP2, ATG5, POLR2H, PPAN, TMEM209, NUTF2, SLC25A38, RBM45, KRT18P34, NIP7, C5orf15
